TG(22:1(13Z)/22:4(7Z,10Z,13Z,16Z)/20:5(5Z,8Z,11Z,14Z,17Z))
Homo sapiens, Harmonizome dataset HMDB Metabolites of Enzymes

Link: http://www.hmdb.ca/metabolites/HMDB51778
Set type: metabolite
Association: protein-metabolite associations by manual literature curation
Measurement: association by literature curation

Genes (34):
APOA1 APOA4 APOA5 APOB APOC3 APOE CD36 CEL CES1 CETP CPT1A CPT1B CPT2 DGAT1 DGAT2 LIPA LIPC LIPE LIPF LIPG LPL MGLL MOGAT1 MOGAT2 MOGAT3
MTTP P4HB PLB1 PNLIP PNLIPRP1 PNLIPRP2 PNPLA3 PNPLA4 SLC27A1
